cardiac vascular smooth muscle cell differentiation
Homo sapiens, Gene Ontology annotations

The process in which a relatively unspecialized cell acquires specialized features of a cardiac vascular smooth muscle cell. A cardiac vascular smooth muscle cell covers the heart vasculature and lacks transverse striations in its constituent fibers.

Identifier: GO:0060947
Synonyms: heart vascular smooth muscle cell differentiation
Parent terms: is a cardiocyte differentiation; is a vascular associated smooth muscle cell differentiation; part of coronary vasculature development
Child terms with annotated genes: cardiac vascular smooth muscle cell development (2)
Aspect: biological process
Evidence codes: IMP mutant phenotype; ISS sequence or structural similarity

Genes annotated directly (3):
- GATA6 (GATA binding protein 6): involved in, IMP PMID:11889139; IMP PMID:12615657
- MESP1 (mesoderm posterior bHLH transcription factor 1): involved in, IMP PMID:18297060
- MYOCD (myocardin): involved in, ISS

Further genes annotated to more specific terms (2):
NOTCH1, VEGFA
